Disease: endometrial serous adenocarcinoma
Species: Caenorhabditis elegans
Database: Alliance of Genome Resources disease annotations
Description: A uterine corpus cancer that is characterized histologically by papillae with fibrovascular cores, marked nuclear atypia, psammoma bodies and cilia.
Identifier: DOID:5750
Synonyms: PAPILLARY CARCINOMA OF THE CORPUS UTERI; type 2 endometrial cancer; Type 2 endometrial carcinoma; Type II endometrial cancer; type II endometrial carcinoma; UPSC
Parent terms: is a endometrial adenocarcinoma; is a serous cystadenocarcinoma; is a uterine corpus cancer
Evidence codes: IEA electronic annotation

Associated genes (1):
- pole-1 (DNA polymerase epsilon catalytic subunit): implicated via orthology, IEA based on POL2 (Sce)
